Organism: Homo sapiens
Source: Probes & Drugs

Targets (5):
- JAK2 (Janus kinase 2): biochemical pActivity 7.5
- JAK1 (Janus kinase 1): covalent; biochemical pActivity 7.96
- JAK3 (Janus kinase 3): covalent
- TYK2 (tyrosine kinase 2): covalent; biochemical pActivity 6.85
- TTK (TTK protein kinase): covalent; biochemical pActivity 6.84

Compound: PD138771
